Organism: Homo sapiens
Source: Rat Genome Database disease ontology annotations
Evidence codes: IAGP association of genotype and phenotype; IEP expression pattern

Genes annotated directly (1):
- CPOX (coproporphyrinogen oxidase): IAGP from ClinVar; IAGP from OMIM; IAGP from ClinVar PMID:11309681; 3 more

Disease: Harderoporphyria
Identifier: DOID:9001983
Synonyms: HARPO
Parent terms: is a hereditary coproporphyria
